Phenotype: resistance to chemicals: increased (cobalt dichloride)
Species: Saccharomyces cerevisiae S288C
Database: Saccharomyces Genome Database phenotype annotations
Parent terms: is a resistance to chemicals: increased

Genes whose perturbation gives this phenotype (35):
- RML2 (mitochondrial 54S ribosomal protein uL2m RML2): null, homozygous diploid, systematic mutation set, cobalt resistant relative to wt PMID:31904504
- CCM1 (Ccm1p): null, homozygous diploid, systematic mutation set, cobalt resistant relative to wt PMID:31904504
- SWR1 (chromatin-remodeling protein SWR1): null, homozygous diploid, systematic mutation set, cobalt resistant relative to wt PMID:31904504
- HFA1 (acetyl-CoA carboxylase HFA1): null, homozygous diploid, systematic mutation set, cobalt resistant relative to wt PMID:31904504
- YBL036C (pyridoxal phosphate homeostasis protein): null, homozygous diploid, systematic mutation set, cobalt resistant relative to wt PMID:31904504
- RPS1B (40S ribosomal protein eS1 RPS1B): null, homozygous diploid, systematic mutation set, cobalt resistant relative to wt PMID:31904504
- KES1 (oxysterol-binding protein KES1): null, homozygous diploid, systematic mutation set, cobalt resistant relative to wt PMID:31904504
- DSS1 (exoribonuclease II): null, homozygous diploid, systematic mutation set, cobalt resistant relative to wt PMID:31904504
- HMI1 (ATP-dependent 3'-5' DNA helicase): null, homozygous diploid, systematic mutation set, cobalt resistant relative to wt PMID:31904504
- YNL226W: null, homozygous diploid, systematic mutation set, cobalt resistant relative to wt PMID:31904504
- YHM2 (Yhm2p): null, homozygous diploid, systematic mutation set, cobalt resistant relative to wt PMID:31904504
- RQC1 (Rqc1p): null, homozygous diploid, systematic mutation set, cobalt resistant relative to wt PMID:31904504
- IBA57 (Iba57p): null, homozygous diploid, systematic mutation set, cobalt resistant relative to wt PMID:31904504
- LEC1 (Lec1p): null, homozygous diploid, systematic mutation set, cobalt resistant relative to wt PMID:31904504
- YGL218W: null, homozygous diploid, systematic mutation set, cobalt resistant relative to wt PMID:31904504
- KAP114 (karyopherin KAP114): null, homozygous diploid, systematic mutation set, cobalt resistant relative to wt PMID:31904504
- FMT1 (methionyl-tRNA formyltransferase): null, homozygous diploid, systematic mutation set, cobalt resistant relative to wt PMID:31904504
- PEX2 (ubiquitin-protein ligase peroxin 2): null, homozygous diploid, systematic mutation set, cobalt resistant relative to wt PMID:31904504
- HXK1 (hexokinase 1): null, homozygous diploid, systematic mutation set, cobalt resistant relative to wt PMID:31904504
- PEX3 (Pex3p): null, homozygous diploid, systematic mutation set, cobalt resistant relative to wt PMID:31904504
- KEL3 (Kel3p): null, homozygous diploid, systematic mutation set, cobalt resistant relative to wt PMID:31904504
- YDR209C (uncharacterized protein): null, homozygous diploid, systematic mutation set, cobalt resistant relative to wt PMID:31904504
- ATP10 (Atp10p): null, homozygous diploid, systematic mutation set, cobalt resistant relative to wt PMID:31904504
- ISU1 (iron-binding protein ISU1): null, homozygous diploid, systematic mutation set, cobalt resistant relative to wt PMID:31904504
- MRPL15 (mitochondrial 54S ribosomal protein mL57 MRPL15): null, homozygous diploid, systematic mutation set, cobalt resistant relative to wt PMID:31904504
- MIF2 (Mif2p): null, homozygous diploid, systematic mutation set, cobalt resistant relative to wt PMID:31904504
- BPT1 (ATP-binding cassette bilirubin transporter BPT1): null, homozygous diploid, systematic mutation set, cobalt resistant relative to wt PMID:31904504
- YOR333C: null, homozygous diploid, systematic mutation set, cobalt resistant relative to wt PMID:31904504
- MRPS28 (mitochondrial 37S ribosomal protein uS15m MRPS28): null, homozygous diploid, systematic mutation set, cobalt resistant relative to wt PMID:31904504
- SWC3 (Swc3p): null, homozygous diploid, systematic mutation set, cobalt resistant relative to wt PMID:31904504
- KAR9 (Kar9p): null, homozygous diploid, systematic mutation set, cobalt resistant relative to wt PMID:31904504
- MRX14 (mitochondrial 54S ribosomal protein bL34m MRX14): null, homozygous diploid, systematic mutation set, cobalt resistant relative to wt PMID:31904504
- GIS2 (mRNA-binding translational activator GIS2): null, homozygous diploid, systematic mutation set, cobalt resistant relative to wt PMID:31904504
- ATC1 (Atc1p): null, homozygous diploid, systematic mutation set, cobalt resistant relative to wt PMID:31904504
- MKK2 (putative mitogen-activated protein kinase kinase MKK2): null, homozygous diploid, systematic mutation set, cobalt resistant relative to wt PMID:31904504
